# Anuria

Organism: Homo sapiens
Source: Harmonizome dataset DisGeNET Gene-Phenotype Associations
Set type: phenotype
Association: gene-phenotype associations curated from genetic association studies
Measurement: genetic association by data aggregation from genome-wide association and other genetic association studies

Genes (18):
- ALB (albumin)
- MAGI2 (membrane associated guanylate kinase, WW and PDZ domain containing 2)
- CFI (complement factor I)
- EXOC5 (exocyst complex component 5)
- THBD (thrombomodulin)
- IL6 (interleukin 6)
- CFHR3 (complement factor H related 3)
- ACE (angiotensin I converting enzyme)
- C3 (complement C3)
- REN (renin)
- AGTR1 (angiotensin II receptor type 1)
- CFHR1 (complement factor H related 1)
- CD46 (CD46 molecule)
- CFH (complement factor H)
- RAPGEF5 (Rap guanine nucleotide exchange factor 5)
- CFB (complement factor B)
- AGT (angiotensinogen)
- PLAU (plasminogen activator, urokinase)

Link: https://www.disgenet.org/browser/0/1/0/C0003460
